Organism: Homo sapiens
Source: CellMarker 2.0
Tissue: Blood
Condition: normal

Marker genes (22):
- LYZ (lysozyme): experiment (PMID 32783921)
- CD80 (CD80 molecule): experiment (PMID 30938456)
- CLEC9A (C-type lectin domain containing 9A): experiment (PMID 18669894)
- CD86 (CD86 molecule): experiment (PMID 30938456)
- HLA-DPA1 (major histocompatibility complex, class II, DP alpha 1): experiment (PMID 35124428)
- CD40 (CD40 molecule): experiment (PMID 30938456)
- FLT3 (fms related receptor tyrosine kinase 3): experiment (PMID 35124428)
- Lin: experiment (PMID 32709840)
- CD1C (CD1c molecule): experiment (PMID 32783921)
- IL3RA (interleukin 3 receptor subunit alpha): reported as CD123; experiment (PMID 33959124)
- LILRA4 (leukocyte immunoglobulin like receptor A4): review (PMID 34521820)
- CD83 (CD83 molecule): experiment (PMID 30938456, 7706722, 9091299)
- CLEC10A (C-type lectin domain containing 10A): experiment (PMID 32114394, 33472616)
- CCR7 (C-C motif chemokine receptor 7): experiment (PMID 30938456)
- HLA-DQA1 (major histocompatibility complex, class II, DQ alpha 1): experiment (PMID 35124428)
- CST3 (cystatin C): experiment (PMID 32723919); review (PMID 34785648)
- HLADR: experiment (PMID 35013369, 35185925)
- HLA-DR: experiment (PMID 31244860, 32709840, 34183838)
- CD163 (CD163 molecule): experiment (PMID 30842629)
- ITGAX (integrin subunit alpha X): experiment (PMID 33959124, 35185925)
- FCER1A (Fc epsilon receptor Ia): experiment (PMID 30674886, 32286626, 32723919, 35027754); review (PMID 34521820, 34785648)
- THBD (thrombomodulin): reported as CD141; experiment (PMID 30842629)

Cell type: Dendritic cell, Blood
Cell Ontology: CL:0000451
Papers: Human blood dendritic cells selectively express CD83, a member of the immunoglobulin superfamily. Journal of immunology (Baltimore, Md. : 1950) 1995 (PMID 7706722) | In vitro generation of CD83+ human blood dendritic cells for active tumor immunotherapy. Experimental hematology 1997 (PMID 9091299) | The dendritic cell subtype-restricted C-type lectin Clec9A is a target for vaccine enhancement. Blood 2008 (PMID 18669894) | Single-cell RNA-seq denoising using a deep count autoencoder. Nature communications 2019 (PMID 30674886) | Coexpression of CD163 and CD141 identifies human circulating IL-10-producing dendritic cells (DC-10). Cellular & molecular immunology 2019 (PMID 30842629) | Characteristics of Impaired Dendritic Cell Function in Patients With Hepatitis B Virus Infection. Hepatology (Baltimore, Md.) 2019 (PMID 30938456) | Costimulatory Molecules and Immune Checkpoints Are Differentially Expressed on Different Subsets of Dendritic Cells. Frontiers in immunology 2019 (PMID 31244860) | Single-cell transcriptomics of blood reveals a natural killer cell subset depletion in tuberculosis. EBioMedicine 2020 (PMID 32114394)
